TG(20:3(5Z,8Z,11Z)/18:3(9Z,12Z,15Z)/18:4(6Z,9Z,12Z,15Z))
Homo sapiens, Harmonizome dataset HMDB Metabolites of Enzymes

Link: http://www.hmdb.ca/metabolites/HMDB51295
Set type: metabolite
Association: protein-metabolite associations by manual literature curation
Measurement: association by literature curation

Genes (34):
CETP, PNPLA3, MOGAT1, SLC27A1, LIPC, APOA4, PNLIP, APOB, APOE, MOGAT2, APOC3, LIPA, CEL, MTTP, LIPE, CPT1A, LPL, LIPG, DGAT2, CES1, CD36, PNLIPRP2, APOA5, LIPF, PNLIPRP1,
P4HB, PLB1, MGLL, APOA1, MOGAT3, DGAT1, PNPLA4, CPT2, CPT1B
